# peroxiredoxin activity

Organism: Gallus gallus
Source: Gene Ontology annotations
Aspect: molecular function
Evidence codes: IEA electronic annotation

Catalysis of the reaction: [protein]-dithol + ROOH = [protein]-disulfide + H2O + ROH.

Genes annotated directly: enables, IEA (5):
PARK7, PRDX1, PRDX3, PRDX4, PRDX6

Identifier: GO:0051920
Synonyms: PRDX activity; Prx activity
Parent terms: is a peroxidase activity
Child terms with annotated genes: thioredoxin-dependent peroxiredoxin activity (3)
